Organism: Homo sapiens
Source: Harmonizome dataset DGIdb Drug Targets 2026
Set type: drug
Association: protein-drug associations by data aggregation and curation
Measurement: association by data aggregation

Genes (44):
- BARD1 (BRCA1 associated RING domain 1)
- RAD51D (RAD51 paralog D)
- BRCA2 (BRCA2 DNA repair associated)
- RAD51B (RAD51 paralog B)
- PPP2R2A (protein phosphatase 2 regulatory subunit Balpha)
- PALB2 (partner and localizer of BRCA2)
- SF3B1 (splicing factor 3b subunit 1)
- RAD51C (RAD51 paralog C)
- ARID1B (AT-rich interaction domain 1B)
- BAP1 (BRCA1 associated deubiquitinase 1)
- ATM (ATM serine/threonine kinase)
- FANCA (FA complementation group A)
- PARP1 (poly(ADP-ribose) polymerase 1)
- ATRX (ATRX chromatin remodeler)
- PARP3 (poly(ADP-ribose) polymerase family member 3)
- PARP2 (poly(ADP-ribose) polymerase 2)
- CDK12 (cyclin dependent kinase 12)
- BRCA1 (BRCA1 DNA repair associated)
- CHEK2 (checkpoint kinase 2)
- TET2 (tet methylcytosine dioxygenase 2)
- DNMT3A (DNA methyltransferase 3 alpha)
- ASAH1 (N-acylsphingosine amidohydrolase 1)
- IDH2 (isocitrate dehydrogenase (NADP(+)) 2)
- KDM6A (lysine demethylase 6A)
- MYCN (MYCN proto-oncogene, bHLH transcription factor)
- CHEK1 (checkpoint kinase 1)
- VHL (von Hippel-Lindau tumor suppressor)
- ATR (ATR checkpoint kinase)
- RAD54L (RAD54 like)
- RB1 (RB transcriptional corepressor 1)
- MYC (MYC proto-oncogene, bHLH transcription factor)
- PGR (progesterone receptor)
- NRAS (NRAS proto-oncogene, GTPase)
- IDH1 (isocitrate dehydrogenase (NADP(+)) 1)
- PTEN (phosphatase and tensin homolog)
- HDAC2 (histone deacetylase 2)
- JAK2 (Janus kinase 2)
- ESR2 (estrogen receptor 2)
- ERBB2 (erb-b2 receptor tyrosine kinase 2)
- BRAF (B-Raf proto-oncogene, serine/threonine kinase)
- FLT3 (fms related receptor tyrosine kinase 3)
- ESR1 (estrogen receptor 1)
- PIK3CA (phosphatidylinositol-4,5-bisphosphate 3-kinase catalytic subunit alpha)
- TP53 (tumor protein p53)

Gene set: OLAPARIB
A member of the class of N-acylpiperazines obtained by formal condensation of the carboxy group of 2-fluoro-5-[(4-oxo-3,4-dihydrophthalazin-1-yl)methyl]benzoic acid with the free amino group of N-(cyclpropylcarbonyl)piperazine. (Chemical Entities of Biological Interest Ontology, CHEBI_83766)
Link: https://dgidb.org/results?searchType=drug&searchTerms=OLAPARIB
